normal phosphorylation of RNA polymerase II C-terminal domain threonine 4 residues during vegetative growth
Schizosaccharomyces pombe, PomBase single-locus phenotype annotations

A cellular process phenotype observed in the vegetative growth phase of the life cycle in which the phosphorylation of the threonine residue at position 4 within one or more copies of the heptapeptide repeat (YSPTSPS) of the C-terminal domain of RNA polymerase II normal (i.e. indistinguishable from wild type).

Identifier: FYPO:0007539
Synonyms: normal phosphorylation of RNA polymerase II CTD threonine 4 residues during vegetative growth
Parent terms: is a normal protein phosphorylation during vegetative growth

Genes whose perturbation gives this phenotype (2):
- pin1 (peptidyl-prolyl cis-trans isomerase Pin1): pin1delta (deletion, Western blot assay) PMID:32282918
- sds21 (serine/threonine protein phosphatase PP1 catalytic subunit Sds21): sds21delta (deletion, Western blot assay) PMID:30282034
